Organism: Mus musculus
Source: Alliance of Genome Resources disease annotations
Evidence codes: IEA electronic annotation; TAS traceable author statement

Associated genes (5):
- Adcy7 (adenylate cyclase 7): implicated via orthology, IEA based on ADCY7 (Hsa)
- Disc1 (disrupted in schizophrenia 1): implicated, TAS (Disc1<Rgsc1393>) PMID:17481393
- Hap1 (huntingtin-associated protein 1): implicated, TAS (Hap1<tm2Xjl>) PMID:25875952
- Morc1 (microrchidia 1): implicated, TAS (Morc1<Tg(Tyr)1Az>) PMID:26275923
- Tph2 (tryptophan hydroxylase 2): implicated, TAS (Tph2<tm1Mca>) PMID:23467366

Shown not to apply (1):
- Pclo (piccolo (presynaptic cytomatrix protein)): not implicated, TAS (Pclo<tm1.1Mver>) PMID:26045179

Further genes annotated to more specific terms (3):
Gabrd, Il10, Tph1

Disease: melancholic depression
A major depressive disorder characterized by near-complete absence of pleasure.
Identifier: DOID:1595
Synonyms: clinical depression; endogenous depression; major depressive disorder with melancholic features; melancholia; melancholias
Parent terms: is a major depressive disorder
Child terms with annotated genes: postpartum depression (3)
